congenital sucrase-isomaltase deficiency
Mus musculus, Alliance of Genome Resources disease annotations

A carbohydrate metabolic disorder characterized by malabsorption of oligosaccharides and disaccharides that has material basis in homozygous or compound heterozygous mutation in SI on chromosome 3q26.1.

Identifier: DOID:0111633
Synonyms: congenital sucrase-isomaltose malabsorption; congenital sucrose intolerance; congenital sucrose-isomaltase malabsorption; Congenital Sucrose-Isomaltose Malabsorption; CSID; disaccharide intolerance
Parent terms: is a autosomal recessive disease; is a physical disorder; is a carbohydrate metabolic disorder
Evidence codes: IEA electronic annotation

Associated genes (1):
- Sis (sucrase isomaltase): implicated via orthology, IEA based on SI (Hsa)
